# EIF2AK1 human kinase ARCHS4 coexpression

Organism: Homo sapiens
Source: Enrichr library ARCHS4 Kinases Coexp
Set type: genes whose expression correlates most with the named gene across public RNA-seq samples
Resource: http://amp.pharm.mssm.edu/archs4

Genes (299):
AARS1, ABCB10, ACIN1, ADIPOR1, AGPAT1, AHSP, AK2, AKAP19, AKAP8L, AKT1, AKT1S1, ALAS2, ANK1, ANKRD52, ANP32A, ANP32B, AP2B1, AP2M1, APH1A, AQP10, ATAD3A, ATP1A1, ATXN2L, BAG6, BCL2L1,
BLTP2, BLVRB, BSG, CALR, CAPN1, CAPNS1, CARM1, CAVIN2, CCAR2, CDC34, CDKN2C, CERS2, CHERP, CHTF8, CIZ1, CLEC1B, CLUH, CMTM5, CNOT1, CNOT3, CPOX, CPSF1, CPSF7, CR1L, CXCR2P1,
DAP, DAZAP1, DCAF12, DDX42, DHX38, DIAPH1, DMTN, DNM2, E2F6P4, EEF2, EIF3B, EIF3C, EIF4G1, EIF4H, EMD, EPB42, EPOR, ERFE, ERMAP, FAM117A, FAXDC2, FECH, FKBP4, FOXM1, GANAB,
GAS2L1, GATA1, GCN1, GFI1B, GLYR1, GMPR, GNB2, GP1BA, GRAP2, GSPT1, GTPBP2, GYPA, GYPC, H1-0, H2AC6, HBBP1, HBG1, HBG2, HBM, HBQ1, HCFC1, HDAC1, HEMGN, HIRA, HK1,
HMBS, HNRNPAB, HNRNPL, HNRNPUL1, HNRNPUL2, HNRNPUL2-BSCL2, INCENP, INPPL1, INTS1, IPO7, IRAK1, JPT2, KCNH2, KCTD20, KDM5C, KEL, KHSRP, KIFC1, KPNB1, LARP1, LDB1, LMNB1, LMNB2, LY6G6F, MAN2A2,
MAP3K7CL, MARCHF8, MAX, MAZ, MDC1, MED25, MEN1, MEPCE, MFN2, MGAT4B, MIGA2, MIMS2, MINK1, MIR1199, MMD, MPP1, MTA2, MTPN, MYBL2, NACC1, NCAPD2, NCAPG2, NCBP2L, NCOA4, NELFB,
NFE2, NMT1, NOC2L, NOMO1, NOMO2, NOP9, NT5M, NUDT4B, NUDT4P2, NUP153, NUP210, OR2W3, OSBP2, OTUD5, P4HB, PA2G4, PBX2, PCNX3, PES1, PF4, PF4V1, PHF19, PICALM, PIEZO1, PIK3R2,
PIM1, PKLR, POM121, PPBP, PPM1G, PPP6R1, PRAME, PRKAR2B, PRKCSH, PRPF19, PRPF8, PRRC2A, PSMD3, PTBP1, PTCRA, PTP4A2P2, PTPA, PTPN18, PYCR1, PYCR2, RAB1B, RABL6, RAC1, RAD23A, RAD23B,
RALY, RANBP10, RAVER1, RBM38, RECQL4, REPIN1, RGS18, RHAG, RHCE, RNF10, RNF187, RNF40, RP11-1180F24.1, RP11-578F21.9, RPL12, RPL23AP42, RUFY1, RUSF1, SCAF1, SCGB1C1, SCGB1C2, SCRIB, SDF4, SEC16A, SEC24C,
SELP, SENP3, SF3A1, SF3B2, SH3GLB2, SIAH2, SLC10A3, SLC1A5, SLC25A10, SLC25A37, SLC25A39, SLC39A7, SLC4A2, SLC6A8, SLC6A9, SMARCD2, SMG7, SMIM1, SMIM5, SMOX, SND1, SNRNP200, SPTA1, SPTB, SRRM2,
SRRT, SSRP1, STAU1, STK11, STRN4, SUPT6H, SZRD1, TAF15, TAGLN2, TAL1, TCF3, TEX261, TFDP1, TFRC, TKT, TM9SF4, TMCC2, TMEM214, TMEM63B, TOP1, TRAF7, TRAK2, TREML1, TRIM10, TRIM28,
TRIM58, TSPAN17, TSPO2, TTLL12, TUBB1, U2AF2, UBAC1, UBAP2L, UBL4A, UBQLN4, UBTF, UPF1, VARS1, WDR5, WNK1, XK, XPO7, YBX1, YKT6, YPEL4, ZNF185, ZNF664, ZNF768, ZNF777
